Factor: Rara (retinoic acid receptor, alpha)
Organism: Mus musculus
Source: ChIP-Atlas target genes
Method: ChIP-seq peaks within 1 kb of the transcription start site, averaged over public experiments; at most 1,000 genes are listed

Genes ranked by mean peak score (1000):
Oasl1, Eapp, Adgra2, Rbks, Babam2, Asmt, Hivep3, Tomm5, Tex14, H4c8, Fubp3, Plekhb1, H4c3, Oxnad1, Dph3, Mtf2, Rarb, Cdx1, Cdk15, Mkrn1, Sspn, Rps29, Slc15a1, Trim29, Ilf2,
Tmem191, Enpp4, H3c6, H3f3b, Rdm1, Slc6a16, Srsf7, Polr2a, Tfrc, Alkbh7, H3c7, H2bc9, H4c4, Tcp11, Slc43a1, H3c11, Adam5, Ttpal, H4c18, H3c15, H3c14, Hspa5, Rhobtb1, H4c11, Dusp9,
Ing1, Phf5a, Aco2, H3c2, Gtpbp4, Mettl14, Crebzf, H4f16, H4c9, H3c3, H2ac19, H2ac18, Mtrnr2l7, H3c13, H2bc18, Tm7sf3, H2bc21, H2ac21, H2ac20, H2bc4, H2ac6, H2ax, Zdhhc18, Ttk, Ifitm7,
Bmerb1, Icam1, H4c12, Trib3, Hnrnpab, Samtor, H2bc12, H2ac12, Ppdpf, H1f2, Dedd, H1f4, Fam53c, Arrdc2, Dynlt2a2, Dynlt2a3, Jund, Nabp1, Rsrp1, H3c10, Btg2, Mphosph9, Mtrfr, H4c17, Ubb,
Hspa8, Taf4, H4c1, Scn8a, Calr, Tcte3, Ermardl1, Zbtb37, Atp2a2, Tob1, Arid5a, Sdha, Ccdc127, Mymx, Arf4, Taf13, Smarca5, Ermardl2, Fbxo31, Gtf2a1, Ints6, H3c4, Acp6, Pcx, Mylpf,
Hrob, Porcn, Poldip3, Sacm1l, H4c2, Nek2, Sfi1, Dcpp1, Hexim1, Rpl3, Letmd1, Slc9a1, Calm2, Guf1, Sde2, Nufip2, Junb, Fus, Utp14b, Acsl3, Mpp7, Sgk1, Mbd3, Dppa2, Hsp90aa1,
H3c1, Stk3, Srsf5, Insig1, Sntb2, Csrnp2, Phc1, Sumf1, Spata33, Chmp1a, Haus1, Atp5f1a, Ppp1r10, Mrps18b, Dnajb9, Uck1, Pbld2, H2bc22, H2ac22, Gtf2a1l, Klf6, H2bc6, Hagh, Fahd1, Dgat2,
Arl15, Ddit4, Calm1, H4c14, Rbm14, Gm21992, Gtf2b, Gpx1, Cltc, Sub1, Ctsl, Ier2, Znfx1, Ankrd28, Raf1, Atp1a1, Cbx4, Ndufs7, Ndufa6, Gpcpd1, Pnp, Aplp2, Gadd45a, H2ac4, Cited2,
Actb, Jpt1, Tas2r134, Eif4g2, Rnf19b, Tsc22d1, Atxn2, Rnaset2b, BC005537, Clu, Mat2a, Lman1, Tubb4b, Kmt5b, Rab8a, Ermard, Prdx1, H2bc11, H2ac11, Errfi1, Eif2s3y, Dhx32, Rnaset2a, Cox17, Srsf2,
Mfsd11, Sf3b1, Cog6, Dag1, Eif4a1, Ghdc, H1f3, Smc3, Mknk2, Mib2, H3c8, Pcna, P4ha1, Mcl1, Ctnna3, H2-T13, Arl4d, Wsb1, Hsp90ab1, Pyroxd1, Ubc, Srsf3, Lipe, Dhx8, Zfp36l1,
Btg1, Wsb2, Amd2, Amd1, Hnrnpa2b1, Cbx3, Gtf2f1, Muc1, H2bc13, H2ac13, Fam32a, Mrpl37, Cyb5rl, Amacr, Selenbp1, Ndufs8, Arl6ip1, Trp53inp1, H2bc1, H2ac1, Slc38a2, Ftl1, Vegfa, Ifrd1, Sephs2,
Kctd5, H2ac10, Slc38a5, H2bc8, H2ac8, Ier5, H2bc7, H2ac7, Mill1, Gcm2, Clcn4, Spg11, Zfp710, Tuba4a, Kcnn2, Dmxl1, Abcb7, H2bc24, H2bc23, H2ac24, H2ac23, Marchf3, Ddx5, Cep95, Slbp,
Rita1, Cfl2, Gtf3c6, Dok4, Prdm14, Styxl1, Mdh2, Agbl5, Luzp1, Hjurp, A730008H23Rik, Zfand5, Zfp438, Cpt1a, Uspl1, Tnrc6c, Sqstm1, Rhob, Pabpc1, Ppp1r3c, Dusp1, Erdr1x, Fos, Skp1, U2surp,
Acly, Tob2, Klf7, Rcbtb1, Msh6, Vcl, Rnd3, Peli1, St3gal3, Slc25a39, H4c6, Katna1, Dennd6a, Cep43, Slc25a3, Dhcr24, Rps12, Gapdh, Fmc1, Ep400, Msmo1, Etv3l, Fyco1, Dnaja1, Ptpmt1,
Fxyd1, Prmt8, Pigt, Eef1a1, Cnga1, Eif4e1b, Hnrnph1, H2bc15, H2ac15, Gfpt2, Mafb, Abr, Ccnyl1, Nherf1, Inmt, Maml1, Rps3, Epha2, H2-M5, Glul, Wdr77, Atp5pb, Rps20, P4hb, Jun,
Trmt2a, Ranbp1, Mrpl39, Plk2, Clic4, Nucleolin, Knl1, Pdia3, Mbtps1, Catsper2, Snrpe, Mterf1b, Herc2, Dhx9, Gtf2a2, Denr, Traf7, Snx18, Sap18b, Sap18, Dpp9, Cebpa, H2bc14, AU018091, Ctnnb1,
Ppp1r2, Mterf1a, Sirt3, Psmd13, Cirbp, Uqcrc1, Sirt1, Ubap1, Pdcl3, Mpc1, Ttc41, Tra2b, Hsp90b1, Grcc10, Impdh2, Trpm3, Depdc1a, Ipmk, Mad2l1bp, Idi1, Gria3, Cpsf1, Itpr1, Fasn, Fanci,
Fam25a, Chd9, Tcta, Rhoa, Ankrd11, Hhex, Frmd6, Tti2, Tspan9, Mertk, Odc1, Exd1, Chp1, Vamp1, Ppp1r15a, Plekha4, Atp5f1e, Smg5, Pcmtd1, Eif4e, Usp37, Cnot9, Urgcp, Musk, Tsc22d2,
Slc25a51, Ndel1, Slc25a30, Sesn2, Slc44a3, Erf, Chchd1, Hmga1b, Hmga1, Napepld, Susd6, Map1lc3b, Gls, H2bc3, H2-Q8, H2-Q6, Klf10, Rps6, Paxip1, Creld1, Por, Txnip, Pdhx, Apip, Fdx1,
Klhl21, Dusp5, Dnajb1, Mrpl1, Lilrb4b, Acer2, Caap1, Ncoa3, Iqgap3, Gpx4, Dnajb4, Chchd2, Nfkbia, Il1b, Mrps28, Hspa1l, Hspa1a, Mylip, Ciao2b, Rsrc2, Kntc1, Cdkn2aip, Mllt6, Ifna6, Rnf103,
Asb2, Med23, Kdm4c, Socs3, Dgat1, Ccdc110, Acy3, Arhgap19, Man1a, Knop1, Iqck, Fth1, Chordc1, Atp1b2, Wdr82, Sertad2, Rnf125, Proca1, Gas1, Tagap1, Serinc3, Rps2, Cd81, Rusc2, Rpl7a,
Med22, Avpr1a, Txn1, Rpl23, Zfp119b, Slc31a1, Fkbp15, Srp19, Nudt4, Slc35d1, Eif3a, Phaf1, Taf1d, Bkgd, Whamm, Vgll4, Acp5, Rpl13, Slx1b, Cyp2d9, Amdhd2, Ern1, Adpgk, Unk, Taco1,
Gm51598, Zswim3, Acot8, Actn4, Irs2, Hspa1b, Rcl1, Cmas, Zswim8, Gadd45g, Degs1, Rplp0, Cebpd, Sertad1, Cyren, Smyd4, Rpa1, Lrrc28, Mapkapk2, Mapk14, Exosc2, Ddx3x, Rps24, Rasl10b, Nrdc,
Gclc, Rps27rt, Rab13, Cxcl5, Atp5mc3, Ncoa4, Glce, Cpm, H3f3a, Ccnt1, Sgf29, Mak16, Igfbp2, Sbno2, Ppia, Nfe2l2, Eef2, Rpl9, Lias, Pcif1, Cyb5r4, Ulk2, Pdk1, Homer3, Rps9,
Rbbp6, Ints14, Baiap2, Wbp4, Shld2, Glud1, Elf1, Gpr141, Cyp2f2, Rbm39, Zfp119a, Vmn2r4, Tnnt1, Actg1, Nr6a1, Ptp4a1, Arrdc3, Nsrp1, Map2k4, Scnn1g, Alox12b, Zfp770, Mynn, Dip2b, Defb8,
Rara, Cryzl2, Pik3r3, Mrpl44, Mapk1, Stard6, Pigl, Ncor1, Ankrd39, 4930503L19Rik, Klf2, Snorc, Rcn2, Npm1, Hmox2, Gadd45b, Palb2, Ndufaf3, Dctn5, Tuba1c, Rbm4b, Zfp959, Midn, Plec, Slc5a3,
Mrps6, Commd1, Adk, Abcb8, Polr3e, Vps52, Rps18, Tmem39a, Naca, Bbs2, Trappc3, Sod1, Rpl17, Mdk, Ost4, Map2k2, Irf5, Ddx24, Ccar1, Zfp963, Slc16a10, Rtn3, Rab33b, Csrnp1, Nfe2l1,
Slc20a1, Rpl8, Etfrf1, Dnai7, Plk3, Mtg1, Kdm5a, Jak1, Nfkbiz, Ddost, Ctdp1, Unc5b, Ggcx, Epc1, Eif1, Tpcn2, Slc2a1, Nme1, Cxcr3, Tango2, Ksr1, Gm3667, Cfap20dc, Ttc7, Rnf38,
Smurf2, Psmd3, Ppib, Med21, Taf4b, Preb, Snx29, Rnd1, Mob1b, Ly6l, Dnajc1, B2m, Paip2, Ssbp1, Id3, Hint1, Bsg, Rnase4, Ang, Gpat4, H2-Q9, H2-Q7, Pfn1, Gipc2, Rps3a1,
Setd5, Rhou, Spry4, Edrf1, Cat, B4galt3, 2410002F23Rik, Lgr4, Irf8, Pcf11, Atp5pf, Kcnk5, Sgpl1, Tiparp, Pgrmc1, Net1, Fxr2, Herpud1, Top1, Cdk12, Bclaf1, Acer3, Lsm14a, Ubr3, Rpl15,
Nkiras1, Usp53, Rapgef6, Psme4, Phf11d, Ctbs, Stra8, Snrpg, Sugt1, Ppp6r3, Ptma, Fbxo8, Cep44, Atp5f1b, Ywhag, Fam43a, Acad12, Trip4, Hs3st3b1, Mtr, Kbtbd7, Esyt2, Dpy19l4, Ell2, Ndufa2,
Ik, Wdr25, Wars1, H2ac25, Garin1b, Rpl41, Plpp1, Pikfyve, Idh1, Tgoln2, Tgoln1, Nop58, Flnb, Oga, Dars1, Atg4d, Nt5dc3, Rpl10a, Alg1, Rab5b, Ints8, Crot, Ptpa, Crat, Rnf149,
Rffl, Manf, H2az1, Rab43, Kansl2, G3bp1, Nfyb, Mtfr1, Gabbr1, Becn1, Sec22b, Selenok, Irak2, Dynll1, Tab1, Fra10ac1, Ddit3, Sfpq, Endog, Bcl2l1, Ahcy, Lpar5, Crybg2, Zp1, Ulk1,
Arc, Sorbs1, Gpi1, Cped1, Sp1, Tpi1, Lrrc8a, Dytn, Polg, Rps28, Ndufa7, Pih1d1, Dennd10, Aldh16a1, Eprs1, Cebpb, Zfp930, Rbp4, Neu1, Atl2, Tpcn1, Rhot1, Rack1, Mrpl45, Drc10,
Vmn1r205, Slc18a1, Atp6v1b2, Id2, Rbpj, Drg2, Stat2, H2-K1, Ddx20, Atp6v0a1, Mpv17l2, Gorasp2, Hspb8, Cnbp, Trf, Usp42, Nr3c2, Daam1, Srsf6, Matr3, Akap8l, Tmem175, Gak, Sptan1, Pomt1,
Ap1b1, Nasp, Hif1an, Dbi, 3110009E18Rik, Ugdh, Slc36a1, Hmgcr, Pcnp, Tmem126a, Fbxo15, Cd164, Snrpb, Ppp1r8, Ino80c, Gnai2, Timm22, Pbrm1, Slc7a5, Ier5l, Crlf3, Slc2a9, Hif1a, Selenop, Pradc1,
Cct7, Atp1b1, Ube2h, Stard5, Rpl22, Pdia4, Pank2, Depdc7, Cap1, Pdlim7, Isoc2a, Dtwd2, Cln8, Cdc5l, Plcb1, Ltbp1, Fam120a, Brap, Acad10, Ripk2, Tbc1d13, Ddb1, Atad2b, Tdp2, Tcea1,
Clk1, Acot13, Zc3h13, Jarid2, Foxp2, Arhgap29, Tsnaxip1, Scp2, Ranbp10, Dync1h1, Amotl2, Pdcd4, F2r, Cdh1, Utp3, Spg7, Fn1, Aldoa, Pak3, Mrpl15, Hnrnpc, Cdc42, Angptl4, Ube2j2, Phf14,
Olfm5, Coxfa4, Hacd2, Edem1, Slc3a2, Jup, Ccnl1, Calu, Taok1, Rsbn1l, Pts, Fzd5, Fut8, Iigp1, Pik3c2a, Map2k1, Dusp6, Snrnp70, Slx4ip, Mrpl4, Tpt1, Srsf1, Rpl37a, Abca14, Wdr45b,
Rps19, Nfat5, Mapk8, Ccdc117, Als2, Tnfrsf1b, Rps7, Ndufs1, Eef1b2, Slc30a9, Rnf169, Cyp2d10, Rps8, Fech, 4833420G17Rik, Rpl6, Alx4, AW549877, Tmem183a, Selenos, Upf3a, Selenot, Cotl1, Ccdc12, Tmem270
